microRNA set: Tfb2m
Species: Mus musculus
Database: miEAA, miRTarBase mature

microRNAs (4):
- mmu-miR-324-3p
- mmu-miR-450b-5p
- mmu-miR-129-5p
- mmu-miR-298-5p
